Disease: Vici syndrome
Species: Xenopus tropicalis
Database: Alliance of Genome Resources disease annotations
Description: A syndrome characterized by callosal agenesis, cataracts, cardiomyopathy, combined immunodeficiency and hypopigmentation. It has material basis in mutation in the EPG5 gene on chromosome 18q12.3.
Identifier: DOID:0060356
Synonyms: absent corpus callosum, cataract immunodeficiency; EPG5-RELATED CONDITION; immunodeficiency with cleft lip/palate, cataract, hypopigmentation, and absent corpus callosum; VICIS
Parent terms: is a autosomal recessive disease; is a syndrome; is a cataract; is a Agenesis of Corpus Callosum
Evidence codes: IEA electronic annotation

Associated genes (1):
- epg5 (ectopic P-granules autophagy protein 5 homolog): implicated via orthology, IEA based on EPG5 (Hsa), Epg5 (Dme), epg5 (Dre)
